# negative regulation of fat cell proliferation

Organism: Canis lupus familiaris
Source: Gene Ontology annotations
Aspect: biological process
Evidence codes: IEA electronic annotation

Any process that stops or decreases the rate or extent of fat cell proliferation.

Genes annotated directly (2):
- E2F1 (E2F transcription factor 1): involved in, IEA
- E2F3 (E2F transcription factor 3): involved in, IEA

Identifier: GO:0070345
Synonyms: down regulation of fat cell proliferation; down-regulation of fat cell proliferation; downregulation of fat cell proliferation; negative regulation of adipocyte proliferation; negative regulation of adipose cell proliferation
Parent terms: is a negative regulation of cell population proliferation; is a regulation of fat cell proliferation
Regulates: negatively regulates fat cell proliferation
